# PD128994

Organism: Homo sapiens
Source: Probes & Drugs

Targets (6):
- PRKCA (protein kinase C alpha): biochemical pActivity 5.22
- PRKCB (protein kinase C beta): biochemical pActivity 6.9
- PRKCD (protein kinase C delta): biochemical pActivity 5.16
- PRKCE (protein kinase C epsilon): biochemical pActivity 5.22
- PRKCG (protein kinase C gamma): biochemical pActivity 5.3
- PRKCH (protein kinase C eta): biochemical pActivity 5.1
